microRNA set: GO0031672 a band
Species: Mus musculus
Database: miEAA, miRWalk GO mature

microRNAs (18):
mmu-mir-10a, mmu-miR-10a-5p, mmu-miR-124-3p, mmu-miR-133a-3p, mmu-miR-140-5p, mmu-miR-149-5p, mmu-miR-15a-5p, mmu-miR-181a-5p, mmu-miR-1a-3p, mmu-miR-206-3p, mmu-miR-223-3p, mmu-miR-26a-5p, mmu-miR-29b-3p, mmu-miR-324-3p, mmu-miR-34b-5p, mmu-miR-425-5p, mmu-miR-541-5p, mmu-miR-9-5p
